# NCOR2 (nuclear receptor corepressor 2)

Organism: Homo sapiens
Source: RegNetwork

Targets (63):
THRA SRF NR1H2 SP1 MYBL2 FOS ARNT HDAC10 SNW1 ESR1 YWHAE NCOA3 SAP30 CBFA2T2 NR2F1 STAT5B AR NCOA6 BCL6 SKIL PPARD HDAC3 HDAC4 HDAC1 RXRG
CHUK RARG NR4A1 PCK2 RUNX1 DDX20 POU2F1 CIRSR RARB TBL1X ESR2 AHR RARA MYOD1 HDAC5 C1D IGF1 RBPJ HDAC7 PPARG RXRA RUNX1T1 NR1H4 SPEN NR1D1
NR2F2 MYCN NR1I2 ZBTB16 PPARA NR3C1 RBPJL PML RELA THRB STAT5A NFKBIA NFKB1
